# NONHSAG015431

Organism: Homo sapiens
Source: miEAA, NPInter precursor

microRNAs (9):
- hsa-mir-181d
- hsa-mir-30c-1
- hsa-mir-181c
- hsa-mir-206
- hsa-mir-137
- hsa-mir-194-2
- hsa-mir-411
- hsa-mir-29c
- hsa-mir-32
